GO term: negative regulation of microglial cell mediated cytotoxicity
Species: Sus scrofa
Database: Gene Ontology annotations
Description: Any process that stops, prevents or reduces the frequency, rate or extent of microglial cell mediated cytotoxicity.
Identifier: GO:1904150
Synonyms: down regulation of microglial cell mediated cytotoxicity; down-regulation of microglial cell mediated cytotoxicity; downregulation of microglial cell mediated cytotoxicity
Parent terms: is a negative regulation of leukocyte mediated cytotoxicity; is a negative regulation of myeloid leukocyte mediated immunity; is a regulation of microglial cell mediated cytotoxicity
Regulates: negatively regulates microglial cell mediated cytotoxicity
Aspect: biological process
Evidence codes: IEA electronic annotation

Genes annotated directly (1):
- CX3CR1 (C-X3-C motif chemokine receptor 1): involved in, IEA
